Organism: Caenorhabditis elegans
Source: WormEnrichr library GO Molecular Function GeneRIF Predicted zscore
Set type: genes predicted for the term from their co-expression with genes already linked to it

Genes (200):
aat-5, abts-3, acy-2, aex-3, aexr-3, amt-3, apt-9, arcp-1, arrd-17, avr-14, bug-1, C03H5.6, C26D10.6, cab-1, cah-6, cal-4, camt-1, ccb-1, cdka-1, cest-19, cha-1, che-7, cho-1, ckr-1, ckr-2,
clh-2, clip-1, cmk-1, cpna-5, daf-37, daf-5, dgk-1, dgk-3, dgk-5, DH11.5, dmsr-1, dmsr-8, dop-1, dop-2, dop-5, drn-1, dyn-1, eat-4, egl-2, egl-21, egl-8, exp-2, F10E7.9, F19C6.3, F20D6.8,
F21D12.3, F25E5.16, F28E10.1, F32B5.7, F54C9.7, F54G2.1, flp-1, flp-9, fmil-1, frm-3, frm-8, gar-1, gar-2, gbb-1, gbb-2, glb-24, glb-25, glc-3, glr-5, gpa-7, gpcp-1, H01G02.3, H10E21.5, hif-1, ida-1,
ilcr-1, inx-1, jip-1, jnk-1, K02F2.5, K05F1.6, kcc-2, kcnl-1, kcnl-3, kin-1, kin-2, klp-4, kvs-3, lec-3, lev-10, lgc-39, lgc-46, lgc-56, lgc-58, lge-1, lim-9, lin-14, madd-4, marc-5, mec-1,
mfsd-6, mgl-3, mpz-1, nanp-1, nca-2, ncx-4, nep-11, nep-21, nep-26, nhr-1, nlp-13, nlp-14, nlp-18, nlp-8, npr-16, npr-18, npr-2, npr-3, npr-7, nrsn-1, nrx-1, nssp-70, olrn-1, pde-1, pde-3,
pde-4, pdf-1, pdfr-1, pghm-1, pitp-1, plc-1, pll-1, prhg-1, ptl-1, qui-1, rab-3, rbf-1, rga-6, rgs-6, rhgf-1, rimb-1, rpy-1, sbt-1, scd-2, seb-3, shl-1, sipa-1, slo-1, sng-1, snt-1,
snt-3, snt-4, sol-1, srsy-2, ssr-2, sue-1, sul-2, syd-1, T12A7.2, T28D6.5, tag-180, tax-6, tbc-16, tbc-8, tmc-1, tom-1, tpa-1, trk-1, trp-2, twk-17, twk-2, twk-43, tyra-3, ubc-17, unc-1,
unc-10, unc-103, unc-104, unc-13, unc-14, unc-17, unc-18, unc-2, unc-25, unc-36, unc-41, unc-43, unc-58, unc-64, unc-7, unc-77, unc-79, unc-80, unc-9, VM106R.1, W05H12.1, Y54G2A.26, ZC581.9, ZK265.7, ZK721.3

Set: ion channel activity (GO:0005216)
